Organism: Macaca mulatta
Source: Gene Ontology annotations
Aspect: biological process
Evidence codes: IEA electronic annotation

Genes annotated directly (1):
- LAPTM5 (lysosomal protein transmembrane 5): involved in, IEA

GO term: negative regulation of pre-B cell receptor expression
Any process that stops, prevents or reduces the frequency, rate or extent of the process leading up to expression of the pre-B cell receptor on the surface of pre-B cells.
Identifier: GO:0140646
Parent terms: is a negative regulation of cellular process; is a negative regulation of developmental process
Regulates: negatively regulates pre-B cell receptor expression
